SNX18 (Homo sapiens): relations recorded in MSigDB transcription factor motif sets

SNX18 has its expression controlled by ESRRA; FOXO4; LEF1; SP1; STAT5A.